# IdB-1056

Organism: Homo sapiens
Source: Probes & Drugs

Targets (7):
- CD38 (CD38 molecule): biochemical pActivity 4.84
- CREBBP (CREB binding lysine acetyltransferase): biochemical pActivity 4.52
- EGFR (epidermal growth factor receptor): biochemical pActivity 8.2
- EP300 (EP300 lysine acetyltransferase): biochemical pActivity 4.52
- GLO1 (glyoxalase I): biochemical pActivity 5.72
- KDR (kinase insert domain receptor): biochemical pActivity 8.29
- SNCA (synuclein alpha): cellular pActivity 5.19
